Pathway: mefenamic acid pharmacodynamics pathway
Species: Homo sapiens
Database: Rat Genome Database Pathway Ontology annotations
Description: The pathway of mefenamic acid-target interaction and of the biochemical or physiological responses to drug. The drug is a non-selective cyclooxygenase (COX) inhibitor. Genetic variations can cause differences in the response of the organism to the drug.
Identifier: PW:0001953
Parent terms: is a mefenamic acid drug pathway
Evidence codes: EXP inferred from experiment

Genes annotated directly: EXP from SMPDB (29):
- AKR1C3 (aldo-keto reductase family 1 member C3)
- ALOX12 (arachidonate 12-lipoxygenase, 12S type)
- ALOX12B (arachidonate 12-lipoxygenase, 12R type)
- ALOX15 (arachidonate 15-lipoxygenase)
- ALOX15B (arachidonate 15-lipoxygenase type B)
- ALOX5 (arachidonate 5-lipoxygenase)
- CBR1 (carbonyl reductase 1)
- CYP2B6 (cytochrome P450 family 2 subfamily B member 6)
- CYP2C8 (cytochrome P450 family 2 subfamily C member 8)
- CYP2E1 (cytochrome P450 family 2 subfamily E member 1)
- CYP2J2 (cytochrome P450 family 2 subfamily J member 2)
- CYP2U1 (cytochrome P450 family 2 subfamily U member 1)
- CYP4A11 (cytochrome P450 family 4 subfamily A member 11)
- CYP4F2 (cytochrome P450 family 4 subfamily F member 2)
- CYP4F3 (cytochrome P450 family 4 subfamily F member 3)
- CYP4F8 (cytochrome P450 family 4 subfamily F member 8)
- EPHX2 (epoxide hydrolase 2)
- GGT1 (gamma-glutamyltransferase 1)
- GPX1 (glutathione peroxidase 1)
- LTA4H (leukotriene A4 hydrolase)
- LTC4S (leukotriene C4 synthase)
- PLA2G4B (phospholipase A2 group IVB)
- PRXL2B (peroxiredoxin like 2B)
- PTGDS (prostaglandin D2 synthase)
- PTGES (prostaglandin E synthase)
- PTGIS (prostaglandin I2 synthase)
- PTGS1 (prostaglandin-endoperoxide synthase 1)
- PTGS2 (prostaglandin-endoperoxide synthase 2)
- TBXAS1 (thromboxane A synthase 1)
